# tubulin N-acetyltransferase activity

Organism: Sus scrofa
Source: Gene Ontology annotations
Aspect: molecular function
Evidence codes: IBA biological aspect of ancestor; IEA electronic annotation; ISS sequence or structural similarity

Catalysis of the reaction: acetyl-CoA + (alpha-tubulin) L-lysine = CoA + (alpha-tubulin) N6-acetyl-L-lysine. In most organisms it acetylates L-lysine at position 40 of alpha- tubulin.

Genes annotated directly (1):
- ATAT1 (alpha tubulin acetyltransferase 1): enables, IEA; IBA; ISS

Identifier: GO:0019799
Parent terms: is a protein-lysine-acetyltransferase activity
